# MYO1C

Organism: Homo sapiens
Source: Enrichr library huMAP
Set type: proteins that physically interact with the named protein or belong to its complex
Resource: http://proteincomplexes.org/

Genes (18):
- ABLIM1 (actin binding LIM protein 1)
- ACTA1 (actin alpha 1, skeletal muscle)
- ACTG1 (actin gamma 1)
- AFAP1 (actin filament associated protein 1)
- DBN1 (drebrin 1)
- LIMA1 (LIM domain and actin binding 1)
- LIMCH1 (LIM and calponin homology domains 1)
- LRRFIP2 (LRR binding FLII interacting protein 2)
- MISP (mitotic spindle positioning)
- MYH9 (myosin heavy chain 9)
- MYL6 (myosin light chain 6)
- MYO18A (myosin XVIIIA)
- MYO5A (myosin VA)
- PPP1CB (protein phosphatase 1 catalytic subunit beta)
- PPP1R12A (protein phosphatase 1 regulatory subunit 12A)
- SPECC1L (sperm antigen with calponin homology and coiled-coil domains 1 like)
- SPTBN1 (spectrin beta, non-erythrocytic 1)
- TPM4 (tropomyosin 4)
